Gene list: behave
Species: Homo sapiens
Database: Harmonizome dataset GeneRIF Biological Term Annotations
Set type: biological term
Association: gene-biological term associations from literature-supported statements describing functions of genes
Measurement: association by literature curation

Genes (48):
- IL2RA (interleukin 2 receptor subunit alpha)
- B2M (beta-2-microglobulin)
- MYC (MYC proto-oncogene, bHLH transcription factor)
- MSH3 (mutS homolog 3)
- HGF (hepatocyte growth factor)
- ABCB1 (ATP binding cassette subfamily B member 1)
- CCN2 (cellular communication network factor 2)
- CDH1 (cadherin 1)
- ADAM10 (ADAM metallopeptidase domain 10)
- ADAM9 (ADAM metallopeptidase domain 9)
- CTSV (cathepsin V)
- AKT1 (AKT serine/threonine kinase 1)
- ANXA1 (annexin A1)
- ELOVL4 (ELOVL fatty acid elongase 4)
- NFKB1 (nuclear factor kappa B subunit 1)
- KCNMA1 (potassium calcium-activated channel subfamily M alpha 1)
- WASF3 (WASP family member 3)
- BTBD10 (BTB domain containing 10)
- OXTR (oxytocin receptor)
- TP53 (tumor protein p53)
- HLA-A (major histocompatibility complex, class I, A)
- IFNAR2 (interferon alpha and beta receptor subunit 2)
- TREM1 (triggering receptor expressed on myeloid cells 1)
- PDGFRA (platelet derived growth factor receptor alpha)
- APEX1 (apurinic/apyrimidinic endodeoxyribonuclease 1)
- ABCA1 (ATP binding cassette subfamily A member 1)
- APOL2 (apolipoprotein L2)
- FCGR1A (Fc gamma receptor Ia)
- TF (transferrin)
- AGER (advanced glycosylation end-product specific receptor)
- CYCS (cytochrome c, somatic)
- GPR65 (G protein-coupled receptor 65)
- HRH4 (histamine receptor H4)
- TIMP1 (TIMP metallopeptidase inhibitor 1)
- SCRIB (scribble planar cell polarity protein)
- MRC1 (mannose receptor C-type 1)
- GFI1B (growth factor independent 1B transcriptional repressor)
- FANCA (FA complementation group A)
- NOTCH1 (notch receptor 1)
- BCL2 (BCL2 apoptosis regulator)
- SPHK1 (sphingosine kinase 1)
- TMEFF1 (transmembrane protein with EGF like and two follistatin like domains 1)
- TRPM2 (transient receptor potential cation channel subfamily M member 2)
- CNR1 (cannabinoid receptor 1)
- MET (MET proto-oncogene, receptor tyrosine kinase)
- HRAS (HRas proto-oncogene, GTPase)
- ADAM17 (ADAM metallopeptidase domain 17)
- NOS2 (nitric oxide synthase 2)
